gallbladder disease
Danio rerio, Alliance of Genome Resources disease annotations

A gastrointestinal system disease that is located in the gallbladder.

Identifier: DOID:0060262
Synonyms: gall bladder disease; Gall Bladder Diseases; gallbladder diseases
Parent terms: is a biliary tract disease
Child terms with annotated genes: cholelithiasis (19); opisthorchiasis (1); Gallbladder Neoplasms (60); Gallbladder Disease 1 (2)
Evidence codes: IEA electronic annotation

Associated genes (36):
- apc (APC regulator of WNT signaling pathway): implicated via orthology, IEA based on APC (Hsa)
- erbb3a (erb-b2 receptor tyrosine kinase 3a): implicated via orthology, IEA based on ERBB3 (Hsa)
- erbb3b (erb-b2 receptor tyrosine kinase 3b): implicated via orthology, IEA based on ERBB3 (Hsa)
- ercc2 (ERCC excision repair 2, TFIIH core complex helicase subunit): implicated via orthology, IEA based on ERCC2 (Hsa)
- faslg (Fas ligand (TNF superfamily, member 6)): marker via orthology, IEA based on FASLG (Hsa)
- fgf2 (fibroblast growth factor 2): marker via orthology, IEA based on FGF2 (Hsa)
- fscn1a (fascin actin-bundling protein 1a): marker via orthology, IEA based on FSCN1 (Hsa)
- fscn1b (fascin actin-bundling protein 1b): marker via orthology, IEA based on FSCN1 (Hsa)
- gstp1.1 (glutathione S-transferase pi 1.1): implicated via orthology, IEA based on GSTP1 (Hsa)
- gstp1.2 (glutathione S-transferase pi 1.2): implicated via orthology, IEA based on GSTP1 (Hsa)
- hgfa (hepatocyte growth factor a): implicated via orthology, IEA based on HGF (Hsa)
- hgfb (hepatocyte growth factor b): implicated via orthology, IEA based on HGF (Hsa)
- il1b (interleukin 1, beta): implicated via orthology, IEA based on IL1B (Hsa)
- il4r.1 (interleukin 4 receptor, tandem duplicate 1): marker via orthology, IEA based on IL4R (Hsa)
- met (MET proto-oncogene, receptor tyrosine kinase): marker via orthology, IEA based on MET (Hsa)
- mgmt (O-6-methylguanine-DNA methyltransferase): marker via orthology, IEA based on MGMT (Hsa) | implicated via orthology, IEA based on MGMT (Hsa)
- mmp2 (matrix metallopeptidase 2): marker via orthology, IEA based on MMP2 (Hsa)
- muc2.1 (mucin 2.1): marker via orthology, IEA based on MUC2 (Hsa)
- muc5d (mucin 5d): marker via orthology, IEA based on MUC5AC (Hsa)
- ncam1a (neural cell adhesion molecule 1a): marker via orthology, IEA based on NCAM1 (Hsa)
- ncam1b (neural cell adhesion molecule 1b): marker via orthology, IEA based on NCAM1 (Hsa)
- nos2a (nitric oxide synthase 2a, inducible): marker via orthology, IEA based on NOS2 (Hsa)
- nos2b (nitric oxide synthase 2b, inducible): marker via orthology, IEA based on NOS2 (Hsa)
- ogg1 (8-oxoguanine DNA glycosylase): implicated via orthology, IEA based on OGG1 (Hsa)
- ptgs2a (prostaglandin-endoperoxide synthase 2a): marker via orthology, IEA based on PTGS2 (Hsa) | implicated via orthology, IEA based on PTGS2 (Hsa)
- ptgs2b (prostaglandin-endoperoxide synthase 2b): implicated via orthology, IEA based on PTGS2 (Hsa) | marker via orthology, IEA based on PTGS2 (Hsa)
- runx3 (RUNX family transcription factor 3): implicated via orthology, IEA based on RUNX3 (Hsa)
- si:dkey-78a14.4 (si:dkey-78a14.4): implicated via orthology, IEA based on NAT2 (Hsa)
- si:dkey-78a14.5 (si:dkey-78a14.5): implicated via orthology, IEA based on NAT2 (Hsa)
- si:rp71-1f1.5 (si:rp71-1f1.5): implicated via orthology, IEA based on NAT2 (Hsa)
- tgfb1a (transforming growth factor, beta 1a): implicated via orthology, IEA based on TGFB1 (Hsa)
- tgfb1b (transforming growth factor, beta 1b): implicated via orthology, IEA based on TGFB1 (Hsa)
- thbs1a (thrombospondin 1a): marker via orthology, IEA based on THBS1 (Hsa)
- thbs1b (thrombospondin 1b): marker via orthology, IEA based on THBS1 (Hsa)
- zgc:101040 (zgc:101040): implicated via orthology, IEA based on NAT2 (Hsa)
- zgc:103601 (zgc:103601): implicated via orthology, IEA based on NAT2 (Hsa)

Further genes annotated to more specific terms (74):
- ugt1b7 (UDP glucuronosyltransferase 1 family, polypeptide B7)
- tert (telomerase reverse transcriptase)
- calr3a (calreticulin 3a)
- lrp1ba (low density lipoprotein receptor-related protein 1Ba)
- xrcc1 (X-ray repair complementing 1)
- dpydb (dihydropyrimidine dehydrogenase b)
- ccr11.1 (chemokine (C-C motif) receptor 11.1)
- antxr1a (ANTXR cell adhesion molecule 1a)
- axin2 (axin 2 (conductin, axil))
- rbp4 (retinol binding protein 4, plasma)
- abcb4 (ATP binding cassette subfamily B member 4)
- ddr2b (discoidin domain receptor tyrosine kinase 2b)
- tjp1a (tight junction protein 1a)
- ifitm1 (interferon induced transmembrane protein 1)
- junba (JunB proto-oncogene, AP-1 transcription factor subunit a)
- gbgt1l1 (globoside alpha-1,3-N-acetylgalactosaminyltransferase 1, like 1)
- rac1b (Rac family small GTPase 1b)
- rac1a (Rac family small GTPase 1a)
- cfl1 (cofilin 1)
- dpyda (dihydropyrimidine dehydrogenase a)
- smad4a (SMAD family member 4a)
- cyp1a (cytochrome P450, family 1, subfamily A)
- ugt1b4 (UDP glucuronosyltransferase 1 family, polypeptide B4)
- egf (epidermal growth factor)
- gstm.1 (glutathione S-transferase mu, tandem duplicate 1)
- cftr (CF transmembrane conductance regulator)
- cdk1 (cyclin dependent kinase 1)
- ugt1b3 (UDP glucuronosyltransferase 1 family, polypeptide B3)
- rictorb (RPTOR independent companion of MTOR, complex 2b)
- tymp (thymidine phosphorylase)
- junbb (JunB proto-oncogene, AP-1 transcription factor subunit b)
- mtus1b (microtubule associated tumor suppressor 1b)
- cyp17a1 (cytochrome P450 family 17 subfamily A member 1)
- antxr1b (ANTXR cell adhesion molecule 1b)
- pot1 (protection of telomeres 1 homolog)
- il10 (interleukin 10)
- ddr2a (discoidin domain receptor tyrosine kinase 2a)
- gbgt1l9 (globoside alpha-1,3-N-acetylgalactosaminyltransferase 1, like 9)
- birc2 (baculoviral IAP repeat containing 2)
- clptm1l (CLPTM1 like)
- apoea (apolipoprotein Ea)
- apoeb (apolipoprotein Eb)
- keap1a (kelch like ECH associated protein 1a)
- antxr1d (ANTXR cell adhesion molecule 1d)
- ace (angiotensin I converting enzyme (peptidyl-dipeptidase A) 1)
- bub1bb (BUB1 mitotic checkpoint serine/threonine kinase Bb)
- apoba (apolipoprotein Ba)
- gstm.2 (glutathione S-transferase mu tandem duplicate 2)
- ugt1b5 (UDP glucuronosyltransferase 1 family, polypeptide B5)
- keap1b (kelch like ECH associated protein 1b)
- gpx3 (glutathione peroxidase 3)
- ugt1b1 (UDP glucuronosyltransferase 1 family, polypeptide B1)
- ptch1 (patched 1)
- cckar (cholecystokinin A receptor)
- ccr2 (C-C motif chemokine receptor 2)
- antxr1c (ANTXR cell adhesion molecule 1c)
- smad4b (SMAD family member 4b)
- ugt1a7 (UDP glucuronosyltransferase 1 family, polypeptide A7)
- rictora (RPTOR independent companion of MTOR, complex 2 a)
- tgfa (transforming growth factor, alpha)
- apobb.2 (apolipoprotein Bb, tandem duplicate 2)
- cyp17a2 (cytochrome P450, family 17, subfamily A, polypeptide 2)
- mtus1a (microtubule associated tumor suppressor 1a)
- calr (calreticulin)
- bub1ba (BUB1 mitotic checkpoint serine/threonine kinase Ba)
- tjp1b (tight junction protein 1b)
- apobb.1 (apolipoprotein Bb, tandem duplicate 1)
- ugt1b2 (UDP glucuronosyltransferase 1 family, polypeptide B2)
- actr3 (actin related protein 3)
- ugt1a5 (UDP glucuronosyltransferase 1 family, polypeptide A5)
- ugt1a4 (UDP glucuronosyltransferase 1 family, polypeptide A4)
- lrp1bb (low density lipoprotein receptor-related protein 1Bb)
- gli1 (GLI family zinc finger 1)
- ubr5 (ubiquitin protein ligase E3 component n-recognin 5)
